Organism: Mus musculus
Source: Gene Ontology annotations
Aspect: biological process
Evidence codes: IBA biological aspect of ancestor; IEA electronic annotation; IMP mutant phenotype

Genes annotated directly (1):
- Draxin (dorsal inhibitory axon guidance protein): involved in, IMP PMID:19150847; IBA; IEA

GO term: commissural neuron differentiation in spinal cord
The process in which neuroepithelial cells in the ventral neural tube acquire specialized structural and/or functional features of commissural neurons. Commissural neurons in both vertebrates and invertebrates transfer information from one side of their bodies to the other through the midline. Differentiation includes the processes involved in commitment of a cell to a specific fate.
Identifier: GO:0021528
Parent terms: is a cell differentiation in spinal cord; is a central nervous system neuron differentiation
